Organism: Homo sapiens
Source: Enrichr library ProteomicsDB 2020
Set type: proteins with high abundance in a cell line or tissue by mass spectrometry
Resource: https://www.proteomicsdb.org/

Genes (575):
ABCC3 ABHD10 ABHD14B ABRACL ACAA1 ACAA2 ACAD8 ACADSB ACP1 ACP6 ACSF2 ACSL5 ACSM3 ACY1 ADAP1 ADAT1 ADCK5 ADD3 AFF4 AGMAT AGPAT2 AHDC1 AIMP1 AJUBA AKAP1
AKR1C3 AKR1D1 ALDH18A1 ALDH1B1 ALDH2 ALDH6A1 ALDH7A1 ALG9 ALKBH3 AMACR ANKRD22 ANXA11 ANXA3 ANXA9 AP1AR APBB2 ARAP2 ARB2A ARFIP1 ARHGAP18 ARHGAP26 ARHGAP27 ARHGAP32 ARHGEF10L ARHGEF12
ARHGEF16 ARHGEF5 ARL15 ARMC10 ARPC3 ASL ASS1 ATG16L1 ATOX1 ATP10B ATP1A1 ATP1B1 ATP5F1C ATP5ME ATP8B1 B3GALT6 B4GALT4 BAD BARD1 BCAS1 BCKDHA BCOR BDH2 BIN3 BPHL
BPNT1 BRI3BP BROX BTD C1orf116 C6orf120 CAB39L CAPG CAPN5 CAPNS1 CAPS CASK CASZ1 CAT CBFA2T2 CBR4 CCDC33 CCNT2 CD46 CDC42BPG CDC50B CDH1 CDH17 CDK16 CDS1
CEACAM1 CEACAM5 CEACAM6 CGN CHCHD4 CHDH CHMP4B CKB CLDN3 CLSTN1 CLYBL CMC1 CMC2 CMPK1 CMPK2 CMTM4 CNDP2 CNNM4 COBL COQ5 COX15 COX17 COX4I1 COX5A COX5B
CPT1A CRADD CRAT CRYL1 CSNK1G3 CSPP1 CTNND1 CTSD CYB5R1 CYP2S1 D2HGDH DDAH1 DDC DDR1 DECR2 DGAT1 DGKQ DIAPH2 DLAT DLD DLG1 DLST DNAJC15 DNAJC5 DOCK6
DPEP1 DPP7 DTYMK DYNC1I1 EBAG9 ECHDC3 ECHS1 ECI1 EEPD1 EHHADH EIF4EBP2 ELF3 ELMO3 ELMOD2 EMD ENDOG ENGASE ENTPD6 EPB41L1 EPB41L4B EPC1 EPCAM EPDR1 EPHA1 EPHB3
EPHX2 EPS8L1 EPS8L2 EPS8L3 ERGIC1 ERLIN1 ETFB EVPL EXOC3 EXPH5 FAAH FAAP100 FABP1 FAM168A FARP2 FASTKD5 FBXL8 FBXO11 FCER1G FCHO2 FCHSD1 FERMT1 FH FMN1 FPGT
FXYD3 FZD7 GAA GAB1 GALE GALK1 GALM GALNT10 GALNT12 GALNT4 GALNT5 GALNT6 GAN GATC GCC2 GDA GDPD3 GGH GIPC1 GLB1 GLB1L2 GLO1 GOLGA1 GOLM1 GOPC
GOT1 GPA33 GPD1L GPS2 GSKIP GSS GSTK1 GSTO1 GSTP1 HADHA HADHB HAGH HARS2 HDHD3 HEBP1 HEPH HGD HIBADH HINT1 HMGB2 HMGCS2 HNMT HOOK1 HRAS HSD11B2
HSD17B12 HSDL2 HSPA9 HTATIP2 IARS2 IBA57 ICA1 IDH1 IFRD1 IFT81 IGF2 INPP4B IRF2BP2 IRF6 ITGB6 ITGB8 ITPR3 ITSN1 IVL JAG1 JMJD7 KHK KIAA1191 KIAA1217 KIAA1586
KIF16B KIF3B KIF5A KLC4 KRT20 KRT23 L2HGDH LAD1 LAMTOR1 LARP6 LDAF1 LETM1 LGALS3 LGALS3BP LGALS4 LIN7C LLGL2 LMTK2 LPCAT2 LRRC1 MACROD1 MANSC1 MAPK13 MAPRE3 MARK2
MARVELD2 MAST4 MAVS MCCC1 MDH1 ME3 MED13 METAP2 MGAT4B MIPEP MLXIP MLYCD MMAB MMUT MOCS3 MPC2 MPP7 MRPL14 MRPL16 MRPL17 MRPL42 MRPL51 MRPL57 MRPS24 MRRF
MSLN MSRB2 MT-ATP8 MTG1 MTNAP1 MTRF1 MTUS1 MTX1 MUC1 MUC13 MVP MYH14 MYO15B MYO1D MYO5B MYO7B MZT2B NAAA NAPRT NBEAL1 NBR1 NDRG2 NDUFAF5 NDUFAF6 NEBL
NKIRAS2 NNT NPEPL1 NUBPL NUDT14 NUDT4 OCIAD2 OCRL OPLAH ORC3 OSBP OXNAD1 P2RX4 PADI2 PAFAH2 PALM3 PANK1 PARS2 PBLD PBXIP1 PCBD1 PCCA PCCB PCDH1 PCK2
PCMTD1 PCYT2 PDHA1 PDHX PDK2 PDP1 PDP2 PDZD11 PECR PEX13 PEX6 PHYH PIGG PIGQ PIK3C2B PKIB PKP3 PLCD3 PLEKHA1 PLEKHA6 PLEKHA7 PLP2 PLS1 PLXNA2 PNPLA2
PNPO POF1B POLG POLI PPA2 PPFIBP2 PPIL3 PPL PPOX PPP1CB PPP1R1B PPP1R7 PPP2R2A PRDX5 PRKAB2 PRKCZ PRR15 PRR15L PSME1 PTK7 PTRHD1 PYCR1 QPRT RAB11FIP4 RAB17
RAB20 RAB3IP RAB5C RALGAPA2 RASSF7 RBKS REPS2 RILP RMDN2 RNF170 RPL26L1 RPP25 RPTOR RUNDC1 RXRB S100A14 S100A4 S100A6 S100P SAP30L SAR1B SBF2 SCAND1 SCLY SDCBP2
SELENBP1 SENP2 SEPSECS SEPTIN8 SERINC5 SERPINB1 SERPINB5 SFXN3 SFXN5 SH3D19 SH3RF1 SHROOM1 SHROOM2 SIAE SIRT3 SIRT5 SLC12A2 SLC12A7 SLC16A3 SLC20A2 SLC25A36 SLC27A2 SLC39A7 SLC67A1 SLC75A1
SLC9A6 SLC9A8 SLIRP SMAD5 SNX14 SOD3 SORBS2 SOWAHC SOX9 SPAG1 SPHK2 SPR SREBF2 SSH3 ST14 ST3GAL4 STBD1 STIM1 STK24 STK25 STX3 SUCLG1 SUCLG2 SULT1A1 SULT2B1
SUMO1 TAB2 TACC2 TAF6L TARBP2 TATDN1 TBC1D25 TBX3 THTPA TIMM10 TIMM8A TIMM9 TJP2 TJP3 TM9SF3 TMCO4 TMED4 TMEM106B TMEM120A TMEM123 TMEM126A TMEM128 TMEM161A TMEM164 TMEM168
TMEM205 TMEM41B TMEM51 TMLHE TMT1B TMUB2 TNRC18 TOM1L1 TOR1AIP2 TP53I11 TPCN1 TPRN TRERF1 TRIM2 TRPM4 TSC22D1 TSG101 TSLIG3C TSPAN8 TST TTC21B TTC38 TTC9C TYW1 TYW5
UBE3B UGT1A6 UQCC4 UQCRC1 USP40 UXS1 VIL1 VPS28 VPS37B VPS37C VPS54 VPS8 WASH6P WASL WDR13 WIPF2 XYLB XYLT2 ZBTB2 ZBTB7B ZDHHC13 ZFAND2B ZFP62 ZNF511 ZNF629

Gene list: Colon HDC-142 PDB:200095 HDC-142 CRC65
